WASHC5-AS1
Homo sapiens, Enrichr library lncHUB lncRNA Co-Expression

Set type: genes whose expression correlates most with the named gene across public RNA-seq samples
Resource: https://amp.pharm.mssm.edu/lnchub/

Genes (100):
EFR3A, YTHDF3, AZIN1, IARS1, PHF20L1, UTP15, C8orf76, UTP23, MRPL13, TYW2, CPNE3, HEATR1, VPS13B, RNF139, SDAD1, ARMC1, OTUD6B, UBQLN1, VIRMA, RAB3GAP2, WASHC5, ZFP91-CNTF, TAF2, MISFA, ZNF623,
PRKDC, CERS6, MTBP, NAA15, FSBP, CAPRIN1, UEVLD, BLTP3A, ATP6V1C1, VCPIP1, EIF3E, TSGA13, SLC25A32, TGS1, RB1CC1, TATDN1, WWP1, ARFGEF2, RALGAPB, TPD52, FAM91A1, EBAG9, BPNT2, DARS2, PTK2,
ZNF572, ZNF7, ARFGEF1, NCOA2, NUDCD1, SQLE, RAD21, TRPS1, TSNAX-DISC1, MTFR1, AP1AR, RAB2A, ATAD2, NSMCE2, DCAF13, STK3, NBN, DPY19L4, PLEKHF2, UBE2W, HARBI1, MTDH, UTP25, LYPLA1, IARS2,
CSNK2A3, TBC1D31, B3GALT9, EPRS1, POP1, ZHX1-C8orf76, LRPPRC, TMEM68, ASAP1, MTERF3, YWHAZ, NDUFAF6, UBXN2B, XRN2, STAU2, UBR5, C8orf33, RMDN1, SLC39A9, LRATD2, NTAQ1, CYRIB, EIF3H, DERL1, EMC2
